# TG(22:4(7Z,10Z,13Z,16Z)/20:3n6/18:3(9Z,12Z,15Z))

Organism: Homo sapiens
Source: Harmonizome dataset HMDB Metabolites of Enzymes
Set type: metabolite
Association: protein-metabolite associations by manual literature curation
Measurement: association by literature curation

Genes (34):
- PNLIP (pancreatic lipase)
- CPT2 (carnitine palmitoyltransferase 2)
- PNLIPRP2 (pancreatic lipase related protein 2 (gene/pseudogene))
- CES1 (carboxylesterase 1)
- APOE (apolipoprotein E)
- APOB (apolipoprotein B)
- CEL (carboxyl ester lipase)
- DGAT2 (diacylglycerol O-acyltransferase 2)
- APOA5 (apolipoprotein A5)
- LIPE (lipase E, hormone sensitive type)
- CD36 (CD36 molecule (CD36 blood group))
- LIPG (lipase G, endothelial type)
- MOGAT3 (monoacylglycerol O-acyltransferase 3)
- PNPLA4 (patatin like domain 4, phospholipase and triacylglycerol lipase)
- MTTP (microsomal triglyceride transfer protein)
- CPT1B (carnitine palmitoyltransferase 1B)
- LIPF (lipase F, gastric type)
- APOA4 (apolipoprotein A4)
- LIPC (lipase C, hepatic type)
- DGAT1 (diacylglycerol O-acyltransferase 1)
- APOA1 (apolipoprotein A1)
- MOGAT2 (monoacylglycerol O-acyltransferase 2)
- SLC27A1 (solute carrier family 27 member 1)
- CPT1A (carnitine palmitoyltransferase 1A)
- P4HB (prolyl 4-hydroxylase subunit beta)
- PNPLA3 (patatin like domain 3, 1-acylglycerol-3-phosphate O-acyltransferase)
- PNLIPRP1 (pancreatic lipase related protein 1)
- APOC3 (apolipoprotein C3)
- PLB1 (phospholipase B1)
- LPL (lipoprotein lipase)
- MGLL (monoglyceride lipase)
- CETP (cholesteryl ester transfer protein)
- LIPA (lipase A, lysosomal acid type)
- MOGAT1 (monoacylglycerol O-acyltransferase 1)

Link: http://www.hmdb.ca/metabolites/HMDB54804
